U5 snRNA binding
Saccharomyces cerevisiae S288C, Gene Ontology annotations

Binding to a U5 small nuclear RNA (U5 snRNA).

Identifier: GO:0030623
Parent terms: is a snRNA binding
Aspect: molecular function
Evidence codes: IBA biological aspect of ancestor; IDA direct assay; IEA electronic annotation

Genes annotated directly (5):
- CRM1 (exportin CRM1): enables, IDA PMID:31189105
- MEX67 (Mex67p): enables, IDA PMID:31189105
- PRP8 (U4/U6-U5 snRNP complex subunit PRP8): enables, IDA PMID:23393194; IDA PMID:9848662; IEA
- SNU114 (U5 snRNP GTPase SNU114): enables, IDA PMID:9848662; IBA
- SPT5 (transcription elongation factor SPT5): enables, IDA PMID:31289129
